Organism: Rattus norvegicus
Source: miEAA, GO Annotations mature

microRNAs (2):
- rno-miR-153-3p
- rno-miR-30d-5p

microRNA set: negative regulation of voltage-gated potassium channel activity (GO:1903817)
